# LINC01795

Organism: Homo sapiens
Source: Enrichr library lncHUB lncRNA Co-Expression
Set type: genes whose expression correlates most with the named gene across public RNA-seq samples
Resource: https://amp.pharm.mssm.edu/lnchub/

Genes (100):
- ADCYAP1 (adenylate cyclase activating polypeptide 1)
- AKAIN1 (A-kinase anchor inhibitor 1)
- APLP1 (amyloid beta precursor like protein 1)
- ARHGAP36 (Rho GTPase activating protein 36)
- BSCL2 (BSCL2 lipid droplet biogenesis associated, seipin)
- CACNA2D3 (calcium voltage-gated channel auxiliary subunit alpha2delta 3)
- CCDC184 (coiled-coil domain containing 184)
- CCR10 (C-C motif chemokine receptor 10)
- CDK5R2 (cyclin dependent kinase 5 regulatory subunit 2)
- CELF4 (CUGBP Elav-like family member 4)
- CFAP20 (cilia and flagella associated protein 20)
- CHGB (chromogranin B)
- CHRFAM7A (CHRNA7 (exons 5-10) and FAM7A (exons A-E) fusion)
- CHRNA3 (cholinergic receptor nicotinic alpha 3 subunit)
- CHRNA5 (cholinergic receptor nicotinic alpha 5 subunit)
- CHRNA7 (cholinergic receptor nicotinic alpha 7 subunit)
- CHRNB4 (cholinergic receptor nicotinic beta 4 subunit)
- CPLX2 (complexin 2)
- CYB561 (cytochrome b561)
- CYGB (cytoglobin)
- DBH (dopamine beta-hydroxylase)
- DIABLO (diablo IAP-binding mitochondrial protein)
- DISP2 (dispatched RND transporter family member 2)
- DKK3 (dickkopf Wnt signaling pathway inhibitor 3)
- DRD2 (dopamine receptor D2)
- DUSP26 (dual specificity phosphatase 26)
- DYNC1I1 (dynein cytoplasmic 1 intermediate chain 1)
- ELAVL4 (ELAV like RNA binding protein 4)
- EPHA8 (EPH receptor A8)
- FAM163A (family with sequence similarity 163 member A)
- FHOD3 (formin homology 2 domain containing 3)
- GABRG2 (gamma-aminobutyric acid type A receptor subunit gamma2)
- GAL (galanin and GMAP prepropeptide)
- GCH1 (GTP cyclohydrolase 1)
- GDF10 (growth differentiation factor 10)
- GNG8 (G protein subunit gamma 8)
- GPR22 (G protein-coupled receptor 22)
- GPR27 (G protein-coupled receptor 27)
- HAND1 (heart and neural crest derivatives expressed 1)
- HNRNPUL2-BSCL2 (HNRNPUL2-BSCL2 readthrough (NMD candidate))
- INA (internexin neuronal intermediate filament protein alpha)
- INSRR (insulin receptor related receptor)
- ISLR2 (immunoglobulin superfamily containing leucine rich repeat 2)
- JAKMIP1 (janus kinase and microtubule interacting protein 1)
- KCNB2 (potassium voltage-gated channel subfamily B member 2)
- KCNG4 (potassium voltage-gated channel modifier subfamily G member 4)
- KCNJ5 (potassium inwardly rectifying channel subfamily J member 5)
- L1CAM (L1 cell adhesion molecule)
- MAB21L1 (mab-21 like 1)
- MAGEE2 (MAGE family member E2)
- MAP6 (microtubule associated protein 6)
- MARCHF11 (membrane associated ring-CH-type finger 11)
- MARCHF4 (membrane associated ring-CH-type finger 4)
- MRAP2 (melanocortin 2 receptor accessory protein 2)
- NAP1L5 (nucleosome assembly protein 1 like 5)
- NPY (neuropeptide Y)
- NSG2 (neuronal vesicle trafficking associated 2)
- NTRK1 (neurotrophic receptor tyrosine kinase 1)
- PAM (peptidylglycine alpha-amidating monooxygenase)
- PARM1 (prostate androgen-regulated mucin-like protein 1)
- PENK (proenkephalin)
- PHOX2A (paired like homeobox 2A)
- PHOX2B (paired like homeobox 2B)
- PIRT (phosphoinositide interacting regulator of transient receptor potential channels)
- PLCXD3 (phosphatidylinositol specific phospholipase C X domain containing 3)
- PPP2R5B (protein phosphatase 2 regulatory subunit B'beta)
- PRCD (photoreceptor disc component)
- PTPRN (protein tyrosine phosphatase receptor type N)
- QDPR (quinoid dihydropteridine reductase)
- RAB3C (RAB3C, member RAS oncogene family)
- RAMP1 (receptor activity modifying protein 1)
- RIMBP2 (RIMS binding protein 2)
- SCG2 (secretogranin II)
- SCG5 (secretogranin V)
- SHF (Src homology 2 domain containing F)
- SKOR1 (SKI family transcriptional corepressor 1)
- SLC10A4 (solute carrier family 10 member 4)
- SLC6A2 (solute carrier family 6 member 2)
- SMIM28 (small integral membrane protein 28)
- SPOCK3 (SPARC (osteonectin), cwcv and kazal like domains proteoglycan 3)
- STMN2 (stathmin 2)
- SV2B (synaptic vesicle glycoprotein 2B)
- SV2C (synaptic vesicle glycoprotein 2C)
- SYNGR3 (synaptogyrin 3)
- SYP (synaptophysin)
- SYT4 (synaptotagmin 4)
- TAC1 (tachykinin precursor 1)
- TCEAL7 (transcription elongation factor A like 7)
- TH (tyrosine hydroxylase)
- TLX2 (T cell leukemia homeobox 2)
- TMEM114 (transmembrane protein 114)
- TMEM179 (transmembrane protein 179)
- TMEM35A (transmembrane protein 35A)
- TMIE (transmembrane inner ear)
- TMOD1 (tropomodulin 1)
- TPBGL (trophoblast glycoprotein like)
- TSTD2 (thiosulfate sulfurtransferase like domain containing 2)
- TUB (TUB bipartite transcription factor)
- UCHL1 (ubiquitin C-terminal hydrolase L1)
- VAT1L (vesicle amine transport 1 like)
